THEM5 (Homo sapiens): relations recorded in curated interaction databases

THEM5 interacts with CARHSP1 (IntAct) [PMID 25416956]; COQ9 (BioGRID) [PMID 33961781]; CYP24A1 (BioGRID) [PMID 33961781]; GPT2 (BioGRID) [PMID 33961781]; GTPBP10 (BioGRID) [PMID 33961781]; HARS2 (BioGRID) [PMID 33961781]; ISCU (BioGRID) [PMID 33961781]; KGD4 (BioGRID) [PMID 33961781]; KLHL15 (BioGRID) [PMID 33961781]; MAGEA11 (IntAct/BioGRID) [PMID 25416956]; MGME1 (BioGRID) [PMID 33961781]; NBR1 (BioGRID) [PMID 33961781]; NDUFA6 (BioGRID) [PMID 33961781]; PRORP (BioGRID) [PMID 33961781]; SYNJ2BP (IntAct/BioGRID) [PMID 32296183]; THEM4 (BioGRID) [PMID 33961781]; ZYG11B (BioGRID) [PMID 33961781].